ZDHHC18 (Homo sapiens): relations recorded in curated interaction databases

ZDHHC18 interacts with ADGRE5 (IntAct/BioGRID) [PMID 28514442, 33961781]; AKT1 (BioGRID) [PMID 30658672]; ASGR2 (IntAct/BioGRID) [PMID 26186194, 28514442]; ATR (BioGRID) [PMID 36736316]; BMI1 (BioGRID) [PMID 30658672]; C19orf38 (BioGRID) [PMID 33961781]; C3orf52 (BioGRID) [PMID 33961781]; CTLA4 (BioGRID) [PMID 33961781]; DLK2 (IntAct/BioGRID) [PMID 28514442, 33961781]; ETF1 (BioGRID) [PMID 30658672]; GDPD5 (IntAct/BioGRID) [PMID 28514442, 33961781]; GPM6A (IntAct/BioGRID) [PMID 26186194, 28514442]; GSPT2 (BioGRID) [PMID 30658672]; HRAS (IntAct/BioGRID) [PMID 30194290]; IGF1 (BioGRID) [PMID 30658672]; IL13RA2 (IntAct/BioGRID) [PMID 28514442, 33961781]; IL9R (IntAct/BioGRID) [PMID 26186194, 28514442, 33961781]; INS (BioGRID) [PMID 30658672]; INSR (BioGRID) [PMID 30658672]; IPPK (IntAct/BioGRID) [PMID 28514442, 33961781]; IRS1 (BioGRID) [PMID 30658672]; ITGA8 (BioGRID) [PMID 33961781]; KLRG2 (IntAct/BioGRID) [PMID 28514442, 33961781]; KRAS (IntAct/BioGRID) [PMID 30194290]; KRTCAP3 (BioGRID) [PMID 33961781].
ZDHHC18 interacts with LPAR1 (IntAct/BioGRID) [PMID 26186194, 28514442, 33961781]; LRRC55 (BioGRID) [PMID 33961781]; MAGEA8 (BioGRID) [PMID 33961781]; MTOR (BioGRID) [PMID 30658672]; NCOA1 (BioGRID) [PMID 30658672]; NCOR2 (BioGRID) [PMID 30658672]; NRAS (IntAct/BioGRID) [PMID 30194290]; PCDHAC2 (IntAct/BioGRID) [PMID 28514442, 33961781]; PCDHGC4 (BioGRID) [PMID 33961781]; PCGF1 (BioGRID) [PMID 30658672]; PIK3CA (BioGRID) [PMID 30658672]; PIK3CD (BioGRID) [PMID 30658672]; PPARA (BioGRID) [PMID 30658672]; RIGI (BioGRID) [PMID 32513696]; RING1 (BioGRID) [PMID 30658672]; RNF144A (BioGRID) [PMID 30658672]; RNF2 (BioGRID) [PMID 30658672]; RPS11 (BioGRID) [PMID 30658672]; RPS25 (BioGRID) [PMID 30658672]; RPSA (BioGRID) [PMID 30658672]; RXRA (BioGRID) [PMID 30658672]; SIDT2 (BioGRID) [PMID 33961781]; SIN3A (BioGRID) [PMID 30658672]; SLC1A5 (IntAct/BioGRID) [PMID 28514442, 33961781]; SLC34A2 (IntAct/BioGRID) [PMID 28514442, 33961781].
ZDHHC18 interacts with SNX1 (BioGRID) [PMID 30658672]; SNX2 (BioGRID) [PMID 30658672]; SNX6 (BioGRID) [PMID 30658672]; SPINT2 (IntAct/BioGRID) [PMID 26186194, 28514442, 33961781]; TBL1X (BioGRID) [PMID 30658672]; TMEM169 (BioGRID) [PMID 33961781]; TMEM63C (BioGRID) [PMID 33961781]; TMEM74 (BioGRID) [PMID 33961781]; TNFRSF10C (BioGRID) [PMID 33961781]; TP53 (BioGRID) [PMID 30658672]; TPCN2 (IntAct/BioGRID) [PMID 28514442, 33961781]; TSPAN15 (BioGRID) [PMID 33961781]; TTYH1 (BioGRID) [PMID 33961781]; UPF1 (BioGRID) [PMID 30658672]; UPK1A (IntAct/BioGRID) [PMID 28514442]; VPS26A (BioGRID) [PMID 30658672]; VPS35 (BioGRID) [PMID 30658672]; VSTM1 (BioGRID) [PMID 33961781]; ZDHHC23 (BioGRID) [PMID 30658672]; ZNRF4 (IntAct/BioGRID) [PMID 28514442, 33961781].